Organism: Caenorhabditis elegans
Source: Gene Ontology annotations
Aspect: molecular function
Evidence codes: IBA biological aspect of ancestor; IEA electronic annotation

Genes annotated directly (2):
- prp-39 (Pre-mRNA-processing factor 39): contributes to, IBA
- snrp-3 (U1 small nuclear ribonucleoprotein C): enables, IEA

GO term: pre-mRNA 5'-splice site binding
Binding to a pre-mRNA 5' splice site sequence.
Identifier: GO:0030627
Synonyms: pre-mRNA 5' splice site binding
Parent terms: is a pre-mRNA binding
